# positive regulation of corticotropin secretion

Organism: Mus musculus
Source: Gene Ontology annotations
Aspect: biological process
Evidence codes: IBA biological aspect of ancestor; IDA direct assay; IEA electronic annotation; IMP mutant phenotype; ISO sequence orthology; ISS sequence or structural similarity

Any process that activates or increases the frequency, rate or extent of the regulated release of corticotropin hormone from a cell.

Genes annotated directly (5):
- Crh (corticotropin releasing hormone): involved in, IDA PMID:27641503; IBA; ISO; IEA
- Crhr1 (corticotropin releasing hormone receptor 1): involved in, IMP PMID:12973355; IMP PMID:9655498; IEA
- Crhr2 (corticotropin releasing hormone receptor 2): involved in, IMP PMID:10742107; IMP PMID:10742108; IMP PMID:10742109; IEA
- Ghrl (ghrelin): involved in, IEA; ISO
- Ucn (urocortin): involved in, ISS; IBA; ISO; IEA

Genes annotated directly: involved in, ISO (5):
- Apln (apelin)
- Ecrg4 (ECRG4 augurin precursor)
- Lif (leukemia inhibitory factor)
- Pex5l (peroxisomal biogenesis factor 5-like)
- Rab8b (RAB8B, member RAS oncogene family)

Identifier: GO:0051461
Synonyms: positive regulation of ACTH secretion; positive regulation of adrenocorticotropic hormone secretion; positive regulation of adrenocorticotropin secretion; positive regulation of adrenotropic hormone secretion; positive regulation of adrenotropin secretion; positive regulation of corticotropic hormone secretion
Parent terms: is a positive regulation of multicellular organismal process; is a regulation of corticotropin secretion; is a positive regulation of peptide hormone secretion
Regulates: positively regulates corticotropin secretion
